actn4
Homo sapiens, Harmonizome dataset GeneRIF Biological Term Annotations

actinin, alpha 4. Alpha actinins belong to the spectrin gene superfamily which represents a diverse group of cytoskeletal proteins, including the alpha and beta spectrins and dystrophins. Alpha actinin is an actin-binding protein with multiple roles in different cell types. In nonmuscle cells, the cytoskeletal isoform is found along microfilament bundles and adherens-type junctions, where it is involved in binding actin to the membrane. In contrast, skeletal, cardiac, and smooth muscle isoforms are localized to the Z-disc and analogous dense bodies, where they help anchor the myofibrillar actin filaments. This gene encodes a nonmuscle, alpha actinin isoform which is concentrated in the cytoplasm, and thought to be involved in metastatic processes. Mutations in this gene have been associated with focal and segmental glomerulosclerosis. [provided by RefSeq, Jul 2008] (NCBI Entrez Gene Database, 81)

Set type: biological term
Association: gene-biological term associations from literature-supported statements describing functions of genes
Measurement: association by literature curation

Genes (14):
LRRC7, MAP2K3, KIRREL1, NPHS2, TRPC6, RELA, MEF2A, SYNPO, EGF, ESR1, HDAC9, NFKB1, ACTN4, MAPK14
